# mitochondrial seryl-tRNA aminoacylation

Organism: Canis lupus familiaris
Source: Gene Ontology annotations
Aspect: biological process
Evidence codes: IBA biological aspect of ancestor

The process of coupling serine to seryl-tRNA in a mitochondrion, catalyzed by seryl-tRNA synthetase. In tRNA aminoacylation, the amino acid is first activated by linkage to AMP and then transferred to either the 2'- or the 3'-hydroxyl group of the 3'-adenosine residue of the tRNA.

Genes annotated directly (1):
- SARS2 (seryl-tRNA synthetase 2, mitochondrial): involved in, IBA

Identifier: GO:0070158
Parent terms: is a seryl-tRNA aminoacylation; is a tRNA aminoacylation for mitochondrial protein translation
